microRNA set: MTHSC70-2
Species: Arabidopsis thaliana
Database: miEAA, NPInter mature

microRNAs (3):
- ath-miR5638a
- ath-miR773b-3p
- ath-miR845b
